GO0010518 positive regulation of phospholipase activity
Rattus norvegicus, miEAA, miRWalk GO mature

microRNAs (1):
- rno-miR-494-3p
